focal segmental glomerulosclerosis 1
Drosophila melanogaster, Alliance of Genome Resources disease annotations

A focal segmental glomerulosclerosis that has material basis in an autosomal dominant mutation of the ACTN4 gene on chromosome 19q13.2.

Identifier: DOID:0111128
Synonyms: focal sclerosis with hyalinosis; FSGS1
Parent terms: is a autosomal dominant disease; is a focal segmental glomerulosclerosis
Evidence codes: IEA electronic annotation

Associated genes (3):
- Acer (Angiotensin-converting enzyme-related): implicated via orthology, IEA based on Ace (Rno)
- Actn (alpha actinin): implicated, CEC (P{KK102286}unspecified) PMID:36815115 | implicated via orthology, IEA based on ACTN4 (Hsa), Actn4 (Mmu)
- Ance (Angiotensin converting enzyme): implicated via orthology, IEA based on Ace (Rno)
